root resorption
Homo sapiens, Rat Genome Database disease ontology annotations

Resorption in which cementum or dentin is lost from the root of a tooth owing to cementoclastic or osteoclastic activity in conditions such as trauma of occlusion or neoplasms. (Dorland, 27th ed)

Identifier: DOID:14550
Parent terms: is a tooth resorption
Evidence codes: ISO sequence orthology

Genes annotated directly (2):
- TNF (tumor necrosis factor): ISO PMID:22372265
- TNFRSF1A (TNF receptor superfamily member 1A): ISO PMID:22372265
